Organism: Schizosaccharomyces pombe
Source: Gene Ontology annotations
Aspect: biological process
Evidence codes: EXP inferred from experiment; IBA biological aspect of ancestor; IEA electronic annotation; NAS non-traceable author statement

Genes annotated directly (40):
- ate1 (arginine-tRNA--protein transferase): involved in, IBA
- dss1 (proteasome regulatory particle lid subunit Dss1): involved in, NAS PMID:20838651
- ecm29 (proteasome assembly chaperone Ecm29): involved in, NAS PMID:20838651
- mts4 (proteasome regulatory particle base subunit RPN1): involved in, NAS PMID:20838651; EXP PMID:9325304
- pam1 (proteasome core particle subunit beta 6): involved in, NAS PMID:20838651
- pre1 (proteasome core particle subunit beta 4): involved in, NAS PMID:20838651; IEA
- pre10 (proteasome core particle subunit alpha 7 Pre10): involved in, NAS PMID:20838651
- pre3 (proteasome core particle subunit beta 1 Pre3): involved in, NAS PMID:20838651
- pre4 (proteasome core particle subunit beta 7): involved in, NAS PMID:20838651
- pre5 (proteasome core particle subunit alpha 6 Pre5): involved in, NAS PMID:20838651
- pre6 (proteasome core particle subunit alpha 4): involved in, NAS PMID:20838651
- pre8 (proteasome core particle subunit alpha 2 Pre8): involved in, NAS PMID:20838651
- pre9 (proteasome core particle subunit alpha 3): involved in, NAS PMID:20838651
- pts1 (proteasome core particle subunit beta 5): involved in, NAS PMID:20838651
- pup1 (proteasome core particle subunit beta 2): involved in, NAS PMID:20838651
- pup2 (proteasome core particle subunit alpha 5 Pup2): involved in, NAS PMID:20838651
- pup3 (proteasome core particle subunit beta 3 Pup3): involved in, NAS PMID:20838651
- rpn10 (proteasome regulatory particle base subunit RPN10): involved in, NAS PMID:20838651
- rpn11 (proteasome regulatory particle lid subunit RPN11): involved in, NAS PMID:20838651
- rpn12 (proteasome regulatory particle lid subunit RPN12): involved in, NAS PMID:20838651
- rpn1301 (proteasome regulatory subunit rpn1301): involved in, NAS PMID:20838651
- rpn1302 (19S proteasome regulatory subunit rpn1302): involved in, NAS PMID:20838651
- rpn2 (proteasome regulatory subunit Rpn2): involved in, NAS PMID:20838651
- rpn3 (proteasome regulatory particle lid subunit RPN3): involved in, NAS PMID:20838651
- rpn501 (19S proteasome regulatory subunit Rpn501): involved in, NAS PMID:20838651
- rpn502 (19S proteasome regulatory subunit Rpn502): involved in, NAS PMID:20838651
- rpn6 (proteasome regulatory subunit Rpn6): involved in, NAS PMID:20838651
- rpn7 (proteasome regulatory particle lid subunit RPN7): involved in, NAS PMID:20838651
- rpn8 (proteasome regulatory subunit Rpn8): involved in, NAS PMID:20838651
- rpn9 (19S proteasome regulatory subunit Rpn9): involved in, NAS PMID:20838651
- rpt1 (proteasome regulatory subunit Rpt1): involved in, NAS PMID:20838651
- rpt2 (proteasome regulatory particle base subunit RPT2): involved in, NAS PMID:20838651; EXP PMID:9325304
- rpt3 (proteasome regulatory subunit Rpt3): involved in, NAS PMID:20838651
- rpt4 (proteasome regulatory subunit Rpt4): involved in, NAS PMID:20838651
- rpt5 (proteasome regulatory subunit Rpt5): involved in, NAS PMID:20838651
- rpt6 (proteasome regulatory subunit Rpt6): involved in, NAS PMID:20838651
- scl1 (proteasome core particle subunit alpha 1): involved in, NAS PMID:20838651
- ubp6 (ubiquitin hydrolase Ubp6): involved in, NAS PMID:20838651
- uch1 (ubiquitin hydrolase Uch1): involved in, NAS PMID:20838651
- uch2 (ubiquitin hydrolase Uch2): involved in, NAS PMID:20838651

Genes annotated directly: involved in, IEA (4):
- dsc1 (ubiquitin-protein ligase E3)
- dsk2 (ubiquitin domain-containing protein Dsk2)
- hrd1 (synviolin family ubiquitin-protein ligase Hrd1)
- rbx1 (SCF ubiquitin ligase complex subunit Rbx1)

Complexes and other annotated entities (1):
- 26S proteasome complex: involved in, NAS PMID:20838651

Further genes annotated to more specific terms (118):
rqt4, SPOM_SPAC9E9.04, nnk1, gid1, hul5, fzr3, apc13, hrd3, rnf170, npl4, fbh1, pof9, bop1, apc11, gid5, ubc8, rhp7, vms1, new13, scj1, pof10, skp1, SPOM_SPAC1687.17C, yos9, pib1,
ubx3, mud1, pof1, cut20, cps3, SPOM_SPCC1739.01, doa10, rnf10, cul4, ubc11, ubi4, hrd302, apc15, fes1, pof3, otu1, ipa1, rqc2, mns1, ypf1, apc14, ddb1, gid8, cut23, apc5,
cul1, mnl1, mfr1, gid2, bip1, ubr1, cut8, cut4, txl1, ubc6, gid7, gid9, SPOM_SPAC2F3.16, apc10, pof2, ubc1, rfp2, glm1, ubc4, rhp6, ubp2, cdt2, der1, htr12, ubp3,
SPOM_SPBP4H10.19C, rkr1, slp1, ufd2, lub1, cnx1, pop1, nuc2, ngl1, rhp23, ubp14, ufd1, pdi4, dsc5, ubc7, cue1, srw1, ckn1, cut9, dbl5, SPOM_SPAC12B10.01C, bag102, fub1, apc2, rqc1,
cul3, pop2, htr11, pof7, otu2, hcn1, fzr2, pof5, pof11, cdc48, dsc3, pdi5, ubr11, btb3, SPOM_SPAC4G9.19, san1, ubx2, ubc15

GO term: proteasomal protein catabolic process
The chemical reactions and pathways resulting in the breakdown of a protein or peptide by hydrolysis of its peptide bonds that is mediated by the proteasome.
Identifier: GO:0010498
Synonyms: proteasome-mediated protein catabolic process; proteasome-mediated protein catabolism
Parent terms: is a protein catabolic process
Child terms with annotated genes: ERAD pathway (38); proteasome-mediated ubiquitin-dependent protein catabolic process (132); EGAD pathway (1)
